microRNA set: NONMMUG005027
Species: Mus musculus
Database: miEAA, NPInter mature

microRNAs (1):
mmu-miR-129-2-3p
